# Kinome_1908

Organism: Homo sapiens
Source: DSigDB
Evidence: kinase inhibitor profiling, Roche panel

Targets (2):
- CDC7 (cell division cycle 7): Ki 12.5893 nM
- CLK4 (CDC like kinase 4): Ki 3.16228 nM
